# GO0019430 removal of superoxide radicals

Organism: Mus musculus
Source: miEAA, miRWalk GO mature

microRNAs (2):
- mmu-miR-124-3p
- mmu-miR-15a-5p
